Organism: Homo sapiens
Source: Enrichr library Enrichr Users Contributed Lists 2020
Set type: gene lists contributed by users
Resource: https://maayanlab.cloud/Enrichr

Genes (979):
A2M, AAK1, ABCA1, ABCC4, ABCC5, ABCG1, ABHD12, ABL2, ABR, ABTB2, ACAD11, ACIN1, ACOXL, ACP2, ACP5, ACSL1, ACSM5, ACVR1, ADAM10, ADAM12, ADAMTSL4, ADCY9, ADGRV1, ADIPOR2, ADK,
ADO, ADORA2B, ADORA3, ADPGK, ADPRH, ADTRP, AFF3, AGAP1, AGPAT4, AHNAK, AHRR, AIFM2, AIM2, AKAP11, AKAP13, AKAP5, AKT1, ALOX5, ALOX5AP, AMIGO1, AMPD3, ANK1, ANKFY1, ANKH, ANKRD11,
ANKRD17, ANKRD44, ANKRD66, ANO6, ANP32A, ANP32B, ANP32CP, ANXA11, ANXA2, ANXA2P2, ANXA4, AOAH, AP3M2, AP3S2, APBB1IP, APBB2, APLP2, APP, ARAP1, ARHGAP10, ARHGAP18, ARHGAP22, ARHGAP26, ARHGAP35, ARHGAP6,
ARHGAP9, ARHGEF10L, ARHGEF17, ARHGEF3, ARID1B, ARID3A, ARID5B, ARL15, ARL3, ARSG, ASAP1, ASAP2, ASB2, ATN1, ATOX1, ATP10D, ATP6V0E1, ATP6V1H, ATP9B, ATXN1, ATXN7, ATXN7L1, BAIAP2, BCAR3, BCAT1,
BCL6, BCOR, BCR, BID, BIRC6, BLOC1S1, BSDC1, BSG, BTBD19, BTBD7, BTN2A1, BTN2A2, BTN2A3P, BUB1B, C1QA, C1QB, C1QC, C2, C5AR2, CABLES1, CACNA1C, CACNB4, CALM2, CAMSAP1, CAMTA2,
CAPN8, CAPZB, CARD11, CASP7, CASP8AP2, CASQ2, CASS4, CBFA2T3, CBL, CBX1, CBX2, CCDC15, CCDC57, CCDC88C, CCL18, CCL2, CCL22, CCL24, CCL26, CCL3, CCL3L1, CCL3L3, CCL8, CCNY, CD180,
CD226, CD244, CD274, CD276, CD38, CD44, CD59, CD6, CD63, CD80, CD84, CD86, CDC42EP1, CDK5RAP2, CDK6, CDKN1A, CDKN2A, CDYL, CELF1, CEP68, CFDP1, CHD1L, CHID1, CHN2, CHST11,
CHST12, CHST15, CHSY1, CIITA, CLEC16A, CLEC4G, CLIP1, CLIP4, CLMN, CLMP, CLTC, CMIP, CMKLR1, CMTM6, CNOT10, COL7A1, COLEC12, COLGALT2, COMMD3, COPZ1, COX17, CP, CPEB4, CPQ, CRADD,
CRISPLD2, CSF1R, CTDSPL, CTNNBIP1, CTSB, CTSC, CTSH, CTTNBP2, CUBN, CUL4B, CUL9, CUX1, CUX2, CXADR, CXCL1, CXCL2, CXCL3, CXXC5, CYBB, CYFIP1, CYP19A1, CYTH1, CYTH3, CYTH4, CYTIP,
DAD1, DAPK1, DAPK2, DAXX, DBNDD2, DCTN4, DCUN1D3, DDAH2, DDHD1, DENND1A, DENND2D, DENND3, DENND5A, DGCR2, DGKG, DICER1, DIS3L2, DLEU7, DLGAP1, DLX4, DMD, DMWD, DMXL2, DNAJC17, DNASE1L3,
DNMT1, DNMT3A, DOCK11, DOCK4, DOCK5, DOK2, DOT1L, DPF3, DPYSL2, DRC10, DRGX, DSE, DTNBP1, DUOX1, DUSP1, DUSP5, DYRK4, E2F3, EBF1, EEPD1, EHD1, EHD4, EHF, EIF3D, EIF4E3,
ELAC2, ELF5, ELMO1, ELMO2, ELP2, EMILIN2, ENO1, ENPP2, EPB41L2, EPB41L3, EPC2, EPN2, EPS8, ERCC4, ERG, ERGIC1, ERI1, ESPNL, ESR1, ETS1, ETV6, EVL, EXT1, EXTL3, FAH,
FAM107B, FARP1, FBXL18, FCER2, FCGR2A, FCGR2B, FCGR2C, FCRL6, FCRLA, FCRLB, FGGY, FHAD1, FKBP15, FKBP2, FKBP5, FLI1, FLNB, FLT1, FLT3, FNBP1, FNDC3A, FNDC3B, FOXJ2, FOXN3, FOXO1,
FOXP1, FRMD4B, FRYL, FXYD2, FYN, GAB2, GAB3, GAB4, GABARAPL1, GABARAPL3, GALNT12, GALNTL6, GEM, GIGYF1, GIGYF2, GJB2, GNA12, GNAI2, GNAT2, GNS, GOLPH3, GPBP1, GPNMB, GPR183, GPR35,
GPR55, GPR68, GPRIN3, GPT, GPX4, GRAMD4, GRHL1, GTF2E1, GTF2H3, GTF2I, GTF3C1, GTPBP1, GYPC, HAVCR2, HCK, HDAC5, HDAC9, HEATR3, HEATR5A, HEMK1, HERC1, HERC3, HES1, HEXB, HGSNAT,
HIP1, HIPK2, HIVEP3, HK1, HMGXB3, HMOX1, HOPX, HOXA9, HPD, HPSE, IBTK, ICAM1, ICMT, IFFO1, IFFO2, IFNGR2, IGFL2, IGFL3, IGFL4, IKBKB, IL10, IL16, IL1RAP, IL1RN, IL21R,
IL2RA, IL36R, IL6R, IL6ST, IL7R, ILDR1, INPP5A, INPP5K, INSR, IQGAP1, IQSEC1, IRF4, IRF8, ITGA11, ITGA6, ITGAE, ITGAM, ITGB2, ITM2B, ITM2C, ITPK1, ITPR1, ITPR2, ITPRIP, JARID2,
JAZF1, JMJD1C, JOSD1, KAT2B, KAT6B, KAT8, KCNAB2, KCNJ15, KCNK5, KCNK6, KCNQ1, KDM2B, KIAA1755, KIF13B, KIF21B, KIF3B, KIFC3, KLF3, KLHDC1, KLHDC9, KLHL26, KLHL3, KLHL6, KREMEN1, LAMP3,
LARS2, LATS2, LCOR, LDLRAD4, LETM2, LGALS12, LHFPL2, LILRA1, LILRA2, LILRA3, LILRA4, LILRA6, LILRB1, LILRB2, LILRB5, LIMD1, LIMK1, LIMS1, LMTK1, LPAR1, LPIN2, LPP, LRP5, LRRC20, LRRC27,
LRRC74A, LRRC8A, LRRC8B, LSP1, LTA4H, LY86, LY96, LYRM1, LYVE1, LZTS2, MAD1L1, MAFF, MAG, MAML2, MAN1C1, MANBAL, MAOA, MAP3K4, MAP3K7CL, MAP3K8, MAP7, MAPK1, MAPKAP1, MARK3, MAST4,
MBNL2, MBP, MBTPS2, MCCC1, MCTP2, MED12L, METTL1, METTL16, MFHAS1, MGLL, MID2, MIR143, MIR199B, MIR4435-2HG, MKI67, MKLN1, MLST8, MMP20, MMRN1, MNDA, MPEG1, MPO, MPRIP, MR1, MRC2,
MRTO4, MS4A14, MS4A4A, MS4A4E, MSANTD3, MSR1, MTF1, MTM1, MTMR10, MTMR3, MTSS1, MVB12B, MYADM, MYO15A, MYO1A, MYO1C, MYO1E, MYO9B, MYOM2, NANOG, NANOGP1, NANOGP8, NCAM1, NCAM2, NCAPH,
NCF2, NCK1, NCOA7, NCOR2, NECAP2, NEDD4L, NEDD9, NEK6, NEK7, NEMF, NEURL3, NFATC2, NFIC, NFKBIZ, NLRX1, NMT2, NOP58, NR3C1, NRG1, NRIP1, NSMCE2, NT5C2, NUDT3, NUMA1, NUP160,
NUTF2, NXF1, OGDH, OPN3, OPRM1, OSBPL10, OSBPL3, OSBPL9, P2RY6, PAPLN, PAPSS2, PARVB, PAX8, PC, PCID2, PDE4A, PDE4B, PDGFC, PDIA4, PDXDC1, PDXDC2P, PDXK, PELP1, PEMT, PFDN1,
PGAP2, PGD, PHACTR1, PHC2, PHLDB2, PHRF1, PHTF2, PI4KB, PICALM, PIGR, PIK3C2B, PIK3CA, PIK3R5, PIK3R6, PIP, PIP5K1B, PITHD1, PITPNA, PITPNC1, PKIB, PKIG, PLCG2, PLCL2, PLD1, PLEKHA2,
PLEKHA6, PLEKHM3, PLEKHO2, PLP2, PLXNA2, PLXNC1, PLXND1, PMS1, POLR2F, POLR3E, PPARG, PPCDC, PPFIA1, PPIL6, PPM1K, PPP1R12B, PPP1R16B, PPP3CA, PPP6R3, PPT1, PPTC7, PRCD, PRDM1, PREX1, PRKAG2,
PRKCE, PRKCH, PRKCZ, PRR12, PSD3, PSMD1, PSMD3, PSMF1, PSPC1, PSTPIP2, PTK2B, PTPN12, PTPRE, PTPRJ, PTPRN2, PYHIN1, QKI, R3HDM2, RAB20, RAB31, RAB35, RACGAP1, RAD23B, RALA, RALB,
RALGDS, RAMP1, RANBP9, RAPGEF1, RARA, RARRES1, RASA3, RASAL2, RASGEF1C, RASGRP4, RASSF2, RASSF5, RBKS, RBM33, RBM44, RBM47, RBMS1, RBSN, RCAN1, RCBTB2, RCSD1, REL, RFTN1, RFX3, RGCC,
RGL1, RGS12, RGS6, RHBDD2, RHBDL3, RHEB, RHOG, RHOH, RIF1, RIMS3, RIN2, RIN3, RMND1, RNASET2, RNF121, RNF13, RNF135, RNF149, RNF19A, RNF19B, RNF212, RNF216, RNF38, RNLS, ROPN1L,
RORA, RORC, RPA2, RPS6KA2, RPS8, RPTOR, RRBP1, RTN4, RTTN, RUFY3, RUNX2, RXFP1, RXRB, S100A1, S100A2, S100A5, S1PR2, SAMD12, SAMSN1, SARDH, SBNO2, SCARB2, SCG5, SCN1A, SDCCAG8,
SDHB, SELP, SELPLG, SEMA6B, SERINC5, SESN1, SESN2, SESTD1, SETBP1, SFT2D2, SGK1, SGSM2, SH2D3C, SH2D4A, SH3KBP1, SH3RF1, SIDT2, SIPA1L3, SIRAL2, SKI, SLA, SLAMF1, SLAMF9, SLC12A6, SLC12A7,
SLC15A3, SLC22A23, SLC24A4, SLC25A13, SLC25A40, SLC27A3, SLC35E3, SLC37A2, SLC38A6, SLC38A9, SLC40A1, SLC43A2, SLC46A2, SLC6A6, SLC7A7, SLC7A8, SLC8A1, SLCO3A1, SLFN12, SLFN12L, SLTM, SLX4IP, SMAD3, SMCHD1, SNX10,
SNX14, SNX29, SNX29P2, SNX8, SOBP, SOCS2, SORCS2, SORL1, SORT1, SPAG6, SPARC, SPATS2, SPATS2L, SPECC1, SPOCD1, SPTBN1, SRC, SRGAP1, SRL, SRP68, SSBP3, SSH1, SSH2, ST14, ST3GAL2,
ST6GAL1, STAM, STIM2, STIP1, STK10, STK24, STK26, STK3, STX5, SUFU, SUPT3H, SUSD4, SV2C, SYN1, SYNJ2, SYT6, SYTL3, TAB2, TAL1, TANC2, TANK, TAOK3, TBC1D12, TBC1D2, TBC1D22A,
TBC1D2B, TBC1D5, TBC1D8, TBCD, TCEA3, TCF7L2, TESC, TESK2, TESPA1, TG, TGM2, THADA, THOC6, THRAP3, TIMP2, TIPE1, TM4SF19, TMC1, TMCC2, TMED7, TMED7-TICAM2, TMEM131, TMEM144, TMEM218, TMEM25,
TMEM51, TMIGD3, TMOD2, TMOD3, TMUB2, TNFAIP8, TNFRSF10A, TNFRSF10B, TNFRSF10C, TNFRSF10D, TNFRSF8, TNIK, TNIP1, TNS1, TNS3, TOLLIP, TOM1L2, TOX, TPRG1L, TRAF3, TRAF3IP3, TRAK1, TRIB2, TRIM10, TRIM26,
TRIM34, TRIM35, TRIM69, TRPM3, TSPAN14, TTC39B, TTC7A, TTC7B, TTLL3, TTLL4, TTLL5, TTYH3, TUBE1, TXNDC11, TYK2, UBAC2, UBAP2L, UBASH3B, UBE2E2, UBL3, UBXN1, UBXN11, UMODL1, UOX, UPP1,
USP15, UST, VAC14, VNN1, VOPP1, VRK2, VSIG4, VWF, WBP1L, WBP2, WDFY2, WDFY3, WDFY4, WDR81, WIPI2, WNK1, XPC, XPO6, XRCC1, XRCC5, XXYLT1, XYLT1, YIPF4, YWHAE, YWHAQ,
ZBTB20, ZC3H12A, ZC3H12C, ZC3H3, ZCCHC24, ZCCHC7, ZEB2, ZFAND3, ZHX1, ZMIZ1, ZNF148, ZNF182, ZNF354B, ZNF365, ZNF366, ZNF385A, ZNF395, ZNF407, ZNF609, ZNF618, ZNF703, ZNF710, ZNF804A, ZNF827, ZNRF1,
ZSWIM6, ZSWIM7, ZXDA, ZXDB

Gene list: genes de todos los cambios
